Relations of Homo sapiens CREBZF in curated interaction databases, through Pathway Commons

CREBZF interacts with ACYP2 (IntAct/BioGRID) [PMID 25416956]; APEX1 (BioGRID) [PMID 28986522]; ATF4 (BIND/IntAct/BioGRID/HPRD) [PMID 12805554, 16343488, 20102225, 23661758]; ATF6 (BIND) [PMID 12805554]; ATF6B (IntAct/BioGRID) [PMID 23661758]; BACH1 (IntAct/BioGRID) [PMID 28514442, 33961781]; BTG3 (IntAct) [PMID 35914814]; CREB3 (IntAct) [PMID 15705566, 23661758]; CREB3L3 (BioGRID) [PMID 21994947]; CREB5 (BIND) [PMID 12805554]; CTNNBL1 (IntAct/BioGRID) [PMID 25416956]; DSCR9 (IntAct) [PMID 35914814]; E2F1 (BIND) [PMID 12808131]; ELAVL1 (BioGRID) [PMID 19322201]; ESRRG (IntAct) [PMID 19690166]; FAS (BioGRID) [PMID 34917906]; FMR1 (IntAct) [PMID 31413325]; HCFC1 (IntAct/BioGRID/HPRD) [PMID 10871379, 15705566, 18391022, 32296183]; HEY1 (BioGRID) [PMID 22983008]; JUN (BIND) [PMID 12805554]; LCOR (IntAct) [PMID 35914814]; MOV10 (BioGRID) [PMID 22658674]; NFE2 (BIND/IntAct) [PMID 12805554, 20102225]; NFE2L1 (BIND/IntAct/BioGRID) [PMID 12805554, 20102225, 23661758]; NFE2L2 (IntAct/BioGRID) [PMID 32911434].
CREBZF interacts with NRIP1 (IntAct) [PMID 35914814]; NXF1 (BioGRID) [PMID 22658674]; PRKN (BioGRID) [PMID 35256949]; RALBP1 (IntAct/BioGRID) [PMID 28514442, 32296183, 33961781]; RIGI (BioGRID) [PMID 32513696]; RSPH1 (IntAct) [PMID 35914814]; SIRT1 (IntAct) [PMID 19690166]; SPG11 (IntAct); TAF1 (BIND) [PMID 12808131]; TAF4 (IntAct/DIP) [PMID 17483474]; TIAM1 (IntAct) [PMID 35914814]; TP53 (BioGRID) [PMID 22983008, 24200963]; TTC23 (IntAct/BioGRID) [PMID 25416956, 32296183]; VIRMA (BioGRID) [PMID 29507755]; VWA5A (IntAct/BioGRID) [PMID 28514442, 33961781]; XBP1 (BIND/IntAct/BioGRID) [PMID 12805554, 20102225, 23661758]; ZNF512B (BIND/IntAct/BioGRID) [PMID 15231748].
CREBZF is in a complex with ATF4 (IntAct) [PMID 14681455, 16343488, 23661758, 28186491, 28566324]; ATF6B (IntAct) [PMID 14681455, 23661758, 24155933, 28186491, 32046286].